GO term: heart development
Species: Gallus gallus
Database: Gene Ontology annotations
Description: The process whose specific outcome is the progression of the heart over time, from its formation to the mature structure. The heart is a hollow, muscular organ, which, by contracting rhythmically, keeps up the circulation of the blood.
Identifier: GO:0007507
Parent terms: is a animal organ development; part of circulatory system development
Child terms with annotated genes: heart morphogenesis (118); endocardium development (7); heart valve development (33); endocardial cushion development (23); cardiac chamber development (66); larval heart development (1); adult heart development (6); embryonic heart tube development (26); cardiocyte differentiation (50); atrioventricular canal development (7); cardiac muscle tissue development (66); pericardium development (8); heart growth (4); cell migration involved in heart development (7); coronary vasculature development (9); determination of heart left/right asymmetry (19); cardiac jelly development (3)
Aspect: biological process
Evidence codes: IBA biological aspect of ancestor; IDA direct assay; IEA electronic annotation; IEP expression pattern; IMP mutant phenotype; ISA sequence alignment; ISS sequence or structural similarity; TAS traceable author statement

Genes annotated directly (14):
- TGFBR2 (transforming growth factor beta receptor 2): involved in, IDA PMID:8167376; IEP PMID:8167376; IEP PMID:8631497; IBA
- HDAC9 (histone deacetylase 9): involved in, ISS
- PTN (pleiotrophin): involved in, IEP PMID:19526365
- NTRK3 (neurotrophic receptor tyrosine kinase 3): involved in, IEA; ISS
- EXFABP (extracellular fatty acid-binding protein): involved in, IEP PMID:15455366
- GJA1 (gap junction protein alpha 1): involved in, IEA; IBA
- FLRT3 (fibronectin leucine rich transmembrane protein 3): involved in, ISS; IEA
- ATVR1 (serine/threonine-protein kinase receptor): involved in, IMP PMID:10885742; IBA; ISA PMID:10885742
- SMYD4 (SET and MYND domain containing 4): involved in, IBA; IEA; ISS
- TGFB2 (transforming growth factor beta 2): involved in, IEP PMID:8167376; ISS; IBA; IEA; 1 more
- BVES (blood vessel epicardial substance): involved in, IBA; IEA; ISS
- TBX5 (T-box 5): involved in, TAS PMID:12508222; IEA; ISS
- ISL1 (ISL LIM homeobox 1): involved in, ISS
- PROX1 (prospero homeobox 1): involved in, IEP PMID:11789987

Genes annotated directly: involved in, IBA (31):
- PDLIM5 (PDZ and LIM domain 5)
- TGFB3 (transforming growth factor beta 3)
- SOX17 (SRY-box 17)
- SMYD3 (SET and MYND domain containing 3)
- HOPX (HOP homeobox)
- GJA5 (gap junction protein alpha 5)
- LDB3 (LIM domain binding 3)
- SMYD2 (SET and MYND domain containing 2)
- BMP6 (bone morphogenetic protein 6)
- FN1 (fibronectin 1)
- PDLIM7 (PDZ and LIM domain 7)
- ZFPM2 (zinc finger protein, FOG family member 2)
- CCM2 (CCM2 scaffolding protein)
- TGFB1 (transforming growth factor beta 1)
- P02610
- ZFPM1 (zinc finger protein, FOG family member 1)
- ASB2 (ankyrin repeat and SOCS box containing 2)
- PDLIM3 (PDZ and LIM domain 3)
- PDLIM4 (PDZ and LIM domain 4)
- MEF2B (myocyte enhancer factor 2B)
- POPDC2 (popeye domain containing 2)
- HAND2 (heart and neural crest derivatives expressed 2)
- PKP2 (plakophilin 2)
- HEG1 (heart development protein with EGF like domains 1)
- BMP7 (bone morphogenetic protein 7)
- TGFBR2L (transforming growth factor beta receptor 2 like)
- ACVRL1 (activin A receptor like type 1)
- HAND1 (heart and neural crest derivatives expressed 1)
- NEK8 (NIMA related kinase 8)
- CACYBP (calcyclin binding protein)
- MEF2D (myocyte enhancer factor 2D)

Genes annotated directly: involved in, IEA (41):
A0A8V0XN14, A0A8V0XX09, A0A8V0XY91, APELA, ATF2, BCOR, BMP2, CACNA1C, CDKN1B, DAW1, DZIP1, ECE1, FBN1, FOXL1, GATA5, HSPB7, HTR2B, IFT122, KCNQ1, MEF2A, MTHFD1, NIPBL, NIPBLZ, NKX3-1, NOTCH1,
PCSK5, PKD1, POU4F1, POU4F2, PRICKLE1, RBPJ, RIPPLY3, SALL1, SH3PXD2B, SOX10, SOX8, STRA6, TBX20, WNK1, WT1, ZIC3

Genes annotated directly: involved in, IBA; IEA (5):
- MEF2C (myocyte enhancer factor 2C)
- MYL2 (myosin, light chain 2, regulatory, cardiac, slow)
- SOX9 (SRY-box 9)
- ADAP2 (ArfGAP with dual PH domains 2)
- TAB2 (TGF-beta activated kinase 1/MAP3K7 binding protein 2)

Further genes annotated to more specific terms (124):
A0A8V0ZUU8, CDC42, DCHS1, SLIT2, CCDC103, NDUFV2, A0A8V1A7R6, CHRD, ETS2, BMPR1A, ILK, TNNT2, NEB, IHH, TMEM65, RB1, EMP2, SGCZ, BMP4, MESP1, TBX2, NRG1, FLRT2, NKX2-5, GATA4,
DSG2, TBXT, KDR, CPE, CCNB1, HEYL, S1PR1, CER1, SPRED1, CSRP3, SEMA3C, DLL4, MYBPC3, ID2, INSR, SMO, A0A8V0ZN40, GATA3, RBM20, NPY2R, PDGFRB, CCM2L, NOTCH2, GREM1, NRAP,
LRP2, MYL3, MTOR, SLIT3, REST, MYBPHL, P29616, MAML1, ADGRG6, SMAD6, ADAMTS5, PITX2, DVL1, MYLK2, ALDH1A2, HES1, DLL1, PLXNA4, BMP5, CHD7, DNAAF1, SOX11, NOG, TBX18, ELN,
NPHP3, ADAMTS19, ALPK2, FHL2, WNT11, CCDC40, CTNNB1, CDH5, ALPK3, NPY1R, NEBL, BMPR2, GATA6, OBSCN, TBX3, ANKRD1, CCDC39, NRP2, VANGL2, DSP, SFRP2, MESP2, NOS3, ACTN2, FHOD3,
MYOCD, TBX19, PLXND1, SIK1, CFC1, OLFM1, LEMD2, RYR2, TIE1, BMP10, FGF8, JAG1, SRF, MYH7, ANXA2, TWIST1, MYLK3, TCAP, MYLK, ANK2, HAS2, MYH11, PARVA, MED1
